Organism: Homo sapiens
Source: TransmiR v3, literature

Activated microRNAs (2):
- hsa-mir-2861: PMID 21324897, 26221600
- hsa-mir-3960: PMID 26221600, 21324897

Repressed microRNAs (4):
- hsa-mir-21: PMID 26853468
- hsa-mir-24-2: PMID 20980664
- hsa-mir-27a: PMID 20980664
- hsa-mir-31: BEAS-2B, ChIP; HEK-293T, Luciferase reporter assay; PMID 23517179, 34109987, 30506733

microRNAs reported both ways (1):
- hsa-mir-23a: HEK-293T, ChIP, Luciferase reporter assay; PMID 20980664, 33842584

Transcription factor: RUNX2 (RUNX family transcription factor 2)
